Organism: Homo sapiens
Source: CellMarker 2.0
Tissue: Embryonic heart
Condition: normal

Marker genes (11):
- ACTN2 (actinin alpha 2): review (PMID 30759401)
- CSF1R (colony stimulating factor 1 receptor): review (PMID 30759401)
- CD3D (CD3 delta subunit of T-cell receptor complex): review (PMID 30759401)
- WT1 (WT1 transcription factor): review (PMID 30759401)
- TPSAB1 (tryptase alpha/beta 1): review (PMID 30759401)
- COL1A1 (collagen type I alpha 1 chain): review (PMID 30759401)
- TNNT2 (troponin T2, cardiac type): review (PMID 30759401, 34272501)
- SOX9 (SRY-box transcription factor 9): review (PMID 30759401)
- DCN (decorin): review (PMID 30759401)
- PECAM1 (platelet and endothelial cell adhesion molecule 1): review (PMID 30759401)
- TNNI3 (troponin I3, cardiac type): review (PMID 34272501)

Cell type: Cardiomyocyte, Embryonic heart
Cell Ontology: CL:0000746
Papers: Genomic frontiers in congenital heart disease. Nature reviews. Cardiology 2021 (PMID 34272501) | Single-Cell Transcriptome Analysis Maps the Developmental Track of the Human Heart. Cell reports 2019 (PMID 30759401)
